megaloblastic anemia
Homo sapiens, Harmonizome dataset DISEASES Text-mining Gene-Disease Association Evidence Scores

A macrocytic anemia that is characterized by inhibition of DNA synthesis during red blood cell production. (Human Disease Ontology, DOID_13382)

Set type: disease
Association: gene-disease associations from automated text-mining of biomedical literature
Measurement: association by text-mining

Genes (83):
SLC19A2, CBLIF, TCN2, CUBN, MTR, CBL, TCN1, MMUT, SLC19A3, MMACHC, SLC46A1, MMAA, MTRR, DHFR, CD320, FTCD, PGA4, PGA3, HACL1, PIGA, MTHFD1, TPK1, MTHFR, DDX42, ATP4B,
SLC5A6, FOLR1, LMBRD1, SLC19A1, GSPT1, FTL, FTH1, MTHFD1L, TF, EML1, MMD, ALDH1L1, FDXR, GAST, HBA1, CHRD, HPRT1, HBA2, MBD1, GLIS3, CLCN6, LRP2, TYMS, HP, TFRC,
HPR, DUT, LDHA, HLCS, KRT83, ETV1, INS, FOLR2, SNRPD1, CYGB, LRBA, EPO, FPGS, QDPR, HTN3, UNG, ALAS2, HBE1, ABCC8, CLCN5, ATP4A, UMPS, KCNJ11, TES, SIRPA,
RER1, ALPG, ALPP, ALPL, MPO, MPV17, APRT, TKT
